# Human parechovirus 2A protein (gene: polyprotein)

Organism: Homo sapiens
Source: Enrichr library Virus-Host PPI P-HIPSTer 2020
Set type: human proteins that interact, or are predicted to interact, with a virus or viral protein
Resource: http://phipster.org/

Genes (13):
UBD RAD23B STAT1 SRC ESR1 STAT3 TUBB ATM ARHGEF4 UBC GRB2 TRIB3 EGFR
